Organism: Homo sapiens
Source: Human Phenotype Ontology gene annotations

Genes with this phenotype in their diseases (3):
- IGHG2 (immunoglobulin heavy constant gamma 2 (G2m marker)): Recurrent infections associated with rare immunoglobulin isotypes deficiency (ORPHA:183675, very rare)
- CIITA (class II major histocompatibility complex transactivator): MHC class II deficiency (OMIM:209920)
- IGKC (immunoglobulin kappa constant): Recurrent infections associated with rare immunoglobulin isotypes deficiency (ORPHA:183675, very rare)

Further genes annotated to more specific terms (10):
- APC (APC regulator of Wnt signaling pathway)
- AXIN1 (axin 1)
- BTK (Bruton tyrosine kinase)
- CASP8 (caspase 8)
- CTNNB1 (catenin beta 1)
- IGF2R (insulin like growth factor 2 receptor)
- MET (MET proto-oncogene, receptor tyrosine kinase)
- PDGFRL (platelet derived growth factor receptor like)
- PIK3CA (phosphatidylinositol-4,5-bisphosphate 3-kinase catalytic subunit alpha)
- TP53 (tumor protein p53)

Phenotype: Viral hepatitis
Inflammation of the liver due to infection with a virus.
Identifier: HP:0006562
Parent terms: is a Infectious hepatitis
Child terms with annotated genes: Enteroviral hepatitis (1); Subacute progressive viral hepatitis (9)
